Organism: Homo sapiens
Source: Harmonizome dataset GO Biological Process Annotations 2023
Set type: biological process
Association: gene-biological process associations from curated gene annotations
Measurement: association by literature curation

Genes (66):
- ANG (angiogenin)
- BPIFA1 (BPI fold containing family A member 1)
- CAMP (cathelicidin antimicrobial peptide)
- CCL13 (C-C motif chemokine ligand 13)
- CXCL1 (C-X-C motif chemokine ligand 1)
- CXCL10 (C-X-C motif chemokine ligand 10)
- CXCL11 (C-X-C motif chemokine ligand 11)
- CXCL13 (C-X-C motif chemokine ligand 13)
- CXCL14 (C-X-C motif chemokine ligand 14)
- CXCL2 (C-X-C motif chemokine ligand 2)
- CXCL3 (C-X-C motif chemokine ligand 3)
- CXCL5 (C-X-C motif chemokine ligand 5)
- CXCL6 (C-X-C motif chemokine ligand 6)
- CXCL8 (C-X-C motif chemokine ligand 8)
- CXCL9 (C-X-C motif chemokine ligand 9)
- DEFA1 (defensin alpha 1)
- DEFA3 (defensin alpha 3)
- DEFA4 (defensin alpha 4)
- DEFA5 (defensin alpha 5)
- DEFA6 (defensin alpha 6)
- DEFB1 (defensin beta 1)
- DEFB118 (defensin beta 118)
- DEFB126 (defensin beta 126)
- DEFB127 (defensin beta 127)
- DEFB4A (defensin beta 4A)
- F2 (coagulation factor II, thrombin)
- FAM3A (FAM3 metabolism regulating signaling molecule A)
- FAU (FAU ubiquitin like and ribosomal protein S30 fusion)
- GALP (galanin like peptide)
- GAPDH (glyceraldehyde-3-phosphate dehydrogenase)
- GNLY (granulysin)
- H2BC11 (H2B clustered histone 11)
- H2BC12 (H2B clustered histone 12)
- H2BC12L (H2B clustered histone 12 like)
- H2BC21 (H2B clustered histone 21)
- H2BC8 (H2B clustered histone 8)
- HMGN2 (high mobility group nucleosomal binding domain 2)
- KRT6A (keratin 6A)
- LEAP2 (liver enriched antimicrobial peptide 2)
- LTF (lactotransferrin)
- MUC7 (mucin 7, secreted)
- NRG1 (neuregulin 1)
- PF4 (platelet factor 4)
- PF4V1 (platelet factor 4 variant 1)
- PGLYRP1 (peptidoglycan recognition protein 1)
- PGLYRP3 (peptidoglycan recognition protein 3)
- PGLYRP4 (peptidoglycan recognition protein 4)
- PLA2G1B (phospholipase A2 group IB)
- PPBP (pro-platelet basic protein)
- REG1A (regenerating family member 1 alpha)
- REG1B (regenerating family member 1 beta)
- REG3A (regenerating family member 3 alpha)
- REG3G (regenerating family member 3 gamma)
- RNASE3 (ribonuclease A family member 3)
- RNASE6 (ribonuclease A family member 6)
- RNASE7 (ribonuclease A family member 7)
- ROMO1 (reactive oxygen species modulator 1)
- RPL30 (ribosomal protein L30)
- RPL39 (ribosomal protein L39)
- RPS19 (ribosomal protein S19)
- S100A12 (S100 calcium binding protein A12)
- S100A7 (S100 calcium binding protein A7)
- S100A9 (S100 calcium binding protein A9)
- SEMG1 (semenogelin 1)
- SPAG11B (sperm associated antigen 11B)
- TSLP (thymic stromal lymphopoietin)

Set: antimicrobial humoral immune response mediated by antimicrobial peptide
Link: http://amigo.geneontology.org/amigo/term/GO_0061844
